regulation of DNA-templated DNA replication initiation
Xenopus tropicalis, Gene Ontology annotations

Any process that modulates the frequency, rate or extent of initiation of DNA-dependent DNA replication; the process in which DNA becomes competent to replicate. In eukaryotes, replication competence is established in early G1 and lost during the ensuing S phase.

Identifier: GO:0030174
Synonyms: DNA replication licencing; DNA replication licensing; regulation of DNA-dependent DNA replication initiation
Parent terms: is a regulation of DNA-templated DNA replication
Regulates: regulates DNA replication initiation
Aspect: biological process
Evidence codes: IBA biological aspect of ancestor; IEA electronic annotation; ISS sequence or structural similarity

Genes annotated directly (4):
- cdt1 (chromatin licensing and DNA replication factor 1): acts upstream of or within, IEA | involved in, IBA
- gmnc (geminin coiled-coil domain containing): involved in, IBA
- gmnn (geminin, DNA replication inhibitor): involved in, IBA
- mcidas (multiciliate differentiation and DNA synthesis associated cell cycle protein): involved in, IBA

Genes annotated directly: acts upstream of or within, ISS; IEA (5):
mcm2, mcm4, mcm5, mcm6.2, mcm7

Genes annotated directly: acts upstream of or within, IEA (6):
mcm3 mcm6 mcm8 mcm9 mcmdc2 zmcm3
